L-ornithine biosynthetic process
Candidozyma auris, Gene Ontology annotations

The chemical reactions and pathways resulting in the formation of ornithine, an amino acid only rarely found in proteins, but which is important in living organisms as an intermediate in the reactions of the urea cycle and in arginine biosynthesis.

Identifier: GO:0006592
Synonyms: ornithine anabolism; ornithine biosynthesis; ornithine formation; ornithine synthesis
Parent terms: is a ornithine metabolic process; is a amino acid biosynthetic process; is a non-proteinogenic amino acid biosynthetic process
Aspect: biological process
Evidence codes: IEA electronic annotation

Genes annotated directly (1):
- B9J08_005210: acts upstream of or within, IEA
